# Activation Of PUMA And Translocation To Mitochondria

Organism: Homo sapiens
Source: Enrichr library Reactome Pathways 2024
Set type: genes taking part in a curated pathway
Resource: https://reactome.org/download-data

Genes (9):
- TP53BP2 (tumor protein p53 binding protein 2)
- TP73 (tumor protein p73)
- PPP1R13B (protein phosphatase 1 regulatory subunit 13B)
- TFDP2 (transcription factor Dp-2)
- BBC3 (BCL2 binding component 3)
- TFDP1 (transcription factor Dp-1)
- TP53 (tumor protein p53)
- TP63 (tumor protein p63)
- E2F1 (E2F transcription factor 1)
